PD168539
Homo sapiens, Probes & Drugs

Targets (5):
- MEN1 (menin 1): biochemical pActivity 4.5
- TUBB (tubulin beta class I): covalent; biochemical pActivity 5.49
- KMT2A (lysine methyltransferase 2A): biochemical pActivity 4.5
- FTL (ferritin light chain): biochemical pActivity 4.4
- L3MBTL1 (L3MBTL histone methyl-lysine binding protein 1): biochemical pActivity 5.15
